Organism: Sus scrofa
Source: Gene Ontology annotations
Aspect: biological process
Evidence codes: IEA electronic annotation

Genes annotated directly: involved in, IEA (4):
ADA AMPD2 AMPD3 AMPD1

Further genes annotated to more specific terms (14):
IMPDH2 HPRT1 APRT GART ADK IMPDH1 NUDT2 PAICS ADSS2 ADSL GMPS PPAT ATIC ADSS1

GO term: purine ribonucleoside monophosphate biosynthetic process
The chemical reactions and pathways resulting in the formation of purine ribonucleoside monophosphate, a compound consisting of a purine base linked to a ribose sugar esterified with phosphate on the sugar.
Identifier: GO:0009168
Synonyms: purine ribonucleoside monophosphate anabolism; purine ribonucleoside monophosphate biosynthesis; purine ribonucleoside monophosphate formation; purine ribonucleoside monophosphate synthesis
Parent terms: is a purine nucleoside monophosphate biosynthetic process; is a ribonucleoside monophosphate biosynthetic process; is a purine ribonucleoside monophosphate metabolic process
Child terms with annotated genes: AMP biosynthetic process (10); GMP biosynthetic process (11); IMP biosynthetic process (10); XMP biosynthetic process (5)
